# ZCCHC13

Organism: Homo sapiens
Source: miEAA, miRTarBase mature

microRNAs (1):
- hsa-miR-335-5p
